Organism: Homo sapiens
Source: Probes & Drugs

Targets (4):
- AVPR1A (arginine vasopressin receptor 1A): biochemical pActivity 6.7; cellular pActivity 6.86
- AVPR2 (arginine vasopressin receptor 2): inverse agonist, antagonist; biochemical pActivity 9.05; cellular pActivity 7.68; drug target
- HDC (histidine decarboxylase): inhibitor
- OXTR (oxytocin receptor): cellular pActivity 6.29

Compound: LIXIVAPTAN
